VSX2 (visual system homeobox 2)
Homo sapiens, ChEA3 tissue library, prostate

Content: genes co-expressed with the factor in samples of this tissue

Co-expressed genes (300):
BNIP3P32, GAPDHP53, TDRD15, RP11-90K18.1, SALL1P1, RPL35AP30, C2orf69P2, OR4A15, ELK1P1, RP11-483E23.9, IL17F, AC005609.2, MFRP, GOLGA8G, TRDV3, MTCYBP10, MRGPRX2, RP11-59E19.3, RP11-61D1.3, AC012314.19, KRT82, NCAN, KRT8P20, DDX18P6, TRAV8-4,
SCN10A, SPMIP7, GALNTL5, RP11-552J9.12, COL6A5, RP11-1277H1.3, KIR3DL3, AC114783.1, CTD-2299I21.1, FLT1P1, RP11-160N1.8, NEK4P2, TRAV28, RP11-321E2.7, RP11-296L22.7, OR2J3, STRA8, BPIFB6, SLC22A12, CYP11B1, FAM166AP3, SLC25A3P1, RPEP2, KIR2DP1, RP11-97F8.1,
UBE2U, RP11-736K12.1, OR8I1P, RP11-145O15.2, SPATA31B1P, OR2Z1, KRT18P44, EDDM3DP, CNN2P7, RP4-560B9.6, AC013269.5, FDPSP6, RP11-383B24.3, PHKBP1, RP11-440D17.6, RP11-68L18.2, THAP12P8, POLR3GP2, RP5-967N21.2, ZKSCAN8P2, KRTAP10-5, OR5I1, KRT18P50, KRTAP13-3, RP11-455J15.1,
EIF4E1B, VN1R35P, CTB-88F18.2, CYB5AP4, MRM3P1, OR6C65, RP11-318K12.1, MTND1P31, PABPC1P2, EIF4EBP2P1, RP11-496I2.8, SPAG11A, HMGB3P12, NUTM1, RP11-388E23.4, CCDC34P1, TOMM22P6, RP11-250H24.6, OR5H14, RP11-313I2.7, MS4A5, CTC-507E2.2, LL22NC03-123E1.5, UQCRHP4, PSMA6P3,
ELOCP30, RP11-72M10.5, CENPUP1, OR5H15, SLC9B1P4, CYP2C44, C12orf42, OR9G3P, RP5-1004I9.2, PLA2G12AP2, OR10J1, TAS1R2, RP11-344A7.1, PAXBP1P1, CLPTM1LP1, MTND5P17, OR5BR1P, RP4-666O22.3, EI24P2, CDC42EP3P1, RP11-589F4.2, OR5M8, KRT8P27, JKAMPP1, RP11-719N22.1,
DEFB103B, RP11-814M22.2, RP11-338L22.3, LYPLA1P1, CNTNAP3P1, OR4A16, RP11-339A11.1, OR6D1P, CTD-2267D19.7, RP11-342F21.1, MTCYBP22, UBQLN4P2, KIR3DL2, ZNF646P1, BNIP3P31, MOB1AP1, AC018712.2, RP11-286H14.2, RP11-359P18.7, GAPDHP41, OR9G4, SFPQP1, RP11-163I18.2, RP11-448N11.3, RP11-505K1.1,
OR5M10, OR5D17P, RP11-377H23.1, CHCHD2P4, RP11-787P24.2, C2orf69P4, RP11-568J23.7, OR2T12, OR1D4, IFNWP15, RP11-760D2.10, OR2M5, OR4A1P, RPS27P5, GZMB, RP11-497J7.1, CTHRC1P1, PABPC1P5, PDCL3P7, RP11-228G3.1, CTD-3145H4.1, OR4G2P, ELOCP13, OR5M1, MMP27,
CDY22P, HMGN1P16, RP11-748L13.7, RP11-512N21.1, RP11-392L5.2, OR2H1, TAS2R7, RP1-172I22.1, KB-1433G4.1, RPL36P18, MTATP6P14, RP11-232D9.2, CTD-2244C20.1, NOS2P2, MTCO1P23, RP11-451H23.2, VPREB1, CT47A12, RP3-377O6.2, KCNA1, RP11-11N6.1, RP11-122C5.2, RP11-157B13.13, RP11-157B13.3, AC119403.1,
RP11-463H24.1, OR6C5P, TUBB4BP1, RPL30P5, CFTRP1, RP11-468N14.10, TPM3P3, RP11-678G14.5, AC010153.3, ATP5MC1P1, AC008173.1, KRT128P, RP5-901A4.5, RP11-395M19.1, DUTP8, OR6M3P, RP11-121C6.4, MTCO2P4, TMSB10P2, DEFB107B, RP11-38O23.3, OR2N1P, CTD-2521M24.10, RP11-536C10.19, SRRM1P2,
RP11-93K22.1, PSG11, GTF2F2P2, MTND2P31, RANP7, HMGB1P46, ZNF355P, ZNF886P, RP11-9L18.2, ISCUP1, ERVW-2, RP11-219H23.2, RP1-300I2.3, VN1R76P, RP11-101E5.7, AC080002.1, TRAV34, RP11-521D12.4, RPS7P2, MTND1P35, RP11-524L6.3, RTN3P1, OR52X1P, SLC17A6, LL22NC03-88E1.18,
RP11-481E4.1, TRAJ33, RP3-388M5.8, CFAP95, CTD-2272G21.3, RPS12P21, UGT2B29P, RP11-762B21.5, FAM47C, RP11-228O6.2, RP11-107P7.1, TPST2P1, TAS2R60, DEFB107A, CYCSP49, CBX3P3, METTL24, RP11-622C24.1, RP11-572P18.2, KRT18P55, RP11-707M1.1, OR10AA1P, ZNF72BP, RPL23AP93, FAM106DP,
RPL35AP3, CARS1P2, RP11-56P9.4, RP11-156F23.2, RP11-331H2.4, AC139712.2, HCFC2P1, IGBP1P3, C10orf105, AC005777.3, TRAV27, E2F3P1, CTA-326K9.1, AC008694.3, MTCO3P1, RP11-678B3.1, RP11-564C24.1, IGHV7-34-1, AC096664.1, TAS2R9, RPL12P36, CTD-2036J7.1, OR56A3, RP11-1G11.2, OR10Q2P
